Organism: Homo sapiens
Source: Harmonizome dataset CCLE Cell Line Gene Expression Profiles
Set type: cell line
Association: gene-cell line associations by differential expression of gene across cell lines
Measurement: gene expression by microarray

High expression (632):
FCRL1, CTXN3, FCRL3, ABCA6, FCRL4, IGHV1-2, CXCR5, CXCL9, C12orf42, COX4I2, NFKBID, PHEX, NR4A1, ARHGAP25, FCRL5, LCN10, CDK5R1, ENTPD1, ZBTB17, FYTTD1, KDM6B, TATDN3, UBALD2, NFKB2, SMC6,
GTSF1, CD83, ZNF556, ZNF341, TFCP2, TCTN3, RUBCN, SIAH2, MIR17HG, ENOX2, STAT6, SH3TC1, PPAN, DIMT1, SERPINB9, GABPA, RHOG, FGD2, REL, KIF26B, LOC100507616, SHCBP1L, LOC554206, RC3H1, PPM1L,
TXLNB, ABCA9, AP3B1, ABCB1, TNFRSF13B, VAV2, WDR36, PYM1, CR2, MRPL39, ASPHD2, LYAR, NIPA2, KBTBD8, PCBP3, SSH2, SMARCC2, GRPEL1, ARHGAP17, CD40, LARP4, GTPBP4, NOPCHAP1, CHD1, CHST10,
PTPRC, RAB3GAP2, ATAD2B, INTS6L, CWF19L1, SYNGR3, LOC100130856, FCRL2, CR1, ZBTB32, CXCL10, LOC283887, CYRIA, CCDC191, SHMT2, YJU2, WDR43, RUNDC3B, GPR65, ARHGAP24, MED26, PLEK, EBI3, BCL2A1, LINC03040,
WDR18, P2RX5, FOXP1, SPIB, PELI1, RESF1, GRHPR, ATG4C, CYP2R1, RSPH1, DNASE1L3, STK4, SWAP70, NOP14, ITPR2, QTRT1, PAPOLG, CHI3L2, NOL10, CDC42SE2, WDR4, CREM, CD80, WDFY4, HOXC4,
KDM4B, LONP1, TSPAN11, KRR1, BAZ2A, DUSP2, RSL1D1, UTP4, RNF41, CD1D, TSTD2, NACA4P, NDUFS7, OSBPL8, HSPA9, NSF, CARNMT1, ATG101, CC2D2B, TIMM8B, TERF2, NAP1L1, DDX28, VRK1, KHDRBS2,
MARS1, USP47, ACTR2, CCL22, ETV1, ZNF317, PPP1R17, AFTPH, LYN, CNOT2, WDR74, MATK, XPO1, SECISBP2, ACBD4, CLEC4A, SIGLEC10, MRPL4, NABP1, HASPIN, DNAJC14, CAD, MAP3K8, BEND4, LRRC32,
ZFC3H1, HIVEP1, NACA, CTPS2, CCL4, GTF2F1, YTHDC2, SEPSECS, ILF3, CORO1A, ETNK1, TMEM135, LY86-AS1, CBL, CNR2, SNW1, SPEN, DUS3L, ODF2, SLC37A1, TLR6, PTPN6, BCL2L11, ABHD6, MAP2K3,
MIOS, VPS4A, CPSF3, NCR2, FEZ1, NSMCE3, IGHM, EML4, MIR29C, RPUSD2, RAB21, DDX21, EIPR1, MYG1, LARP4B, PGGT1B, IL5RA, ALKBH7, COMMD1, ACOX3, PTPN22, P2RX1, RELB, MIER1, NFKB1,
ERCC4, CLECL1, BANK1, MRPL54, TSPAN33, DKC1, KCTD6, ATP5F1B, CDK2, AEBP2, LRSAM1, HES4, ODAD3, NELFA, TCP10L, MYD88, TLR8, ARL5B, NACA2, TIMM44, HCLS1, KCNJ16, PPFIBP2, SERPINA9, PDE6B,
SLC15A3, ATP5MC2, CD70, PLD4, LSM11, HEATR5B, NOC3L, POU2F2, SARNP, NAA35, FAABTP, RBM34, SNAPC4, KDM4D, ZBTB49, CPSF2, NFATC1, HES5, MARCHF9, FBXL12, GTPBP10, TANGO6, INTS13, IGKC, GRAP,
RAB28, STX18, INPP5J, TYK2, LTB, PRDM2, DENND1C, PDCD4, NFKBIB, GPR108, TIAL1, JADE2, IL21R, LOC100130100, JUND, MKNK2, CLIC6, AATF, RANBP3, CD86, CD53, PDS5A, IGHV1-46, EPM2A, TTLL11,
TNFRSF18, ITGAE, ALKBH8, FCHSD2, ATF1, PPM1A, ITSN2, CD1C, KLHL14, PPM1E, ZNF721, PCNX4, GLE1, PTGES3, RRP1B, LRRC40, TMEM243, ZNF57, CDK8, WEE1, GTPBP3, CCDC22, INVS, DDX10, PUS3,
MTREX, SPATC1L, CCDC62, SNX11, SCN4A, ZBTB39, SYAP1, UTF1, MAP2K7, NR1H2, RAPGEF1, CRLF3, SEPTIN1, RAD50, IL18RAP, MDFIC, IPO11, AIM2, SLC26A4, CTRL, CHST2, POLR1E, SLC38A1, SMIM14, KHSRP,
CAMP, CD79A, SHLD1, ARHGAP9, PHF8, PARG, LOC374443, SH2D3C, ZCCHC10, NXPH4, BNIP1, LEAP2, ADPRH, PDE3B, IGSF6, POLG2, MYBBP1A, EIF3G, GAPT, GLRA3, SMAP2, RNF187, EGR3, EEF2, ATP6V1C2,
CEPT1, FIP1L1, POLR1C, SIRT6, MED13L, CABP1, GPATCH4, GPBP1, STAP1, TCF3, NFKBIE, SP140, AKNA, RILPL2, CARD11, MIF4GD, RNF2, TBC1D9, YAF2, MED16, ORAI2, CYFIP2, ECSIT, ANKRD12, BMP5,
EBF1, DNM1L, LOC100507330, P2RY10, ICAM3, SALL3, MIX23, JADE3, SLC2A13, RGS19, IL10RA, RANGRF, WARS1, RALGPS2, RASGRP1, SIPA1, SYK, TFEB, SASH3, DEDD, RNF157, TNIP2, PPP3R1, GRB2, TBX21,
NFXL1, MSL3, ABCB4, TMEM218, NFATC3, LILRA4, LINC00494, PIP5K1B, CD300A, RPIA, EXOC6, CUTC, PTP4A3, CD69, AAAS, POLR3E, ATF5, BHLHE41, LIMD2, TMPRSS3, TIGIT, FDX1, ZDHHC17, CEP57, MRPS18A,
APBA3, MROH8, MYH3, BCL11A, IKZF1, OSBPL11, NIPSNAP3B, CCR7, CCDC59, BIRC3, CCT4, GNL3L, OMG, DOT1L, FDXACB1, TLR7, ASMT, ADTRP, SYNGR2, SH2D2A, IZUMO4, MGC16142, PLAC8, CDNF, NGLY1,
PPP6C, TSR1, MIDEAS, TRAF4, DHX37, TGIF2, NIBAN3, MRPL15, NARS2, MITD1, UTP6, RANBP10, IFT46, PPAT, U2AF1L4, ASPNAT, NLRP11, FYN, NEIL2, ACAT1, EVL, ANGEL1, LETM1, PPP2R1B, DNAJC27,
ATP2A3, LAX1, DDX59, CLPP, TMEM131, RBM17, S1PR1, PTRHD1, DDX50, DDN, ATXN7L2, MAP3K1, DHX57, GTPBP6, IGKV1D-8, CSNK1G2, RPAP3, LINC00158, REXO4, PROX2, ZBTB10, BLMH, CCDC50, FCMR, PPP1R2,
ZNF101, UCHL5, BLNK, NOL8, XRCC3, LOC151174, TSEN2, IFNGR1, FASTKD3, BATF, ABCD2, TRIM62, WNK2, ARPC5L, CD19, SFXN2, LSAMP, CD3D, FNTA, PIK3CA, RMP64, COQ10A, TENT2, RELL2, TRMT44,
ETFRF1, NMD3, GNG8, R3HDM2, PLEKHG1, EFCAB12, PAK1IP1, PTPN1, RUNX3, TBL3, ANKRD36BP2, ADAP2, SNHG15, OAZ1, LHX2, CD37, LAMC3, TLR9, CTBP1, LYRM7, FMNL3, LY86, RMC1, PHOX2B, CPEB4,
REDIC1, TLR10, FARSA, ADORA2A, BTAF1, EGR4, IL18R1, TMC6, SENP2, DCTN2, POLB, RAB39B, HOOK3, C9orf72, FAM76A, TLE1, ST8SIA4, KCNMB4, HCK, ACTR8, DUS2, ZCCHC4, HK2, DENND5B, BOD1L1,
NEMP1, PALS2, LIG3, UTP15, DCUN1D5, EGR2, CENPT, ARHGAP31, LENG1, ALOX12B, CCDC82, IARS1, ZFY, DGUOK, PUS10, BPTF, LOC653739, THADA, WDR41, SNRNP48, ELP4, ABRAXAS2, UBE2G1, BMP2K, CARMIL2,
SLC25A32, SKA1, DTD2, MRE11, CYSLTR1, C17orf75, THOP1

Low expression (285):
BTN2A1, TMEM14C, TRAK2, PLPP5, LOH12CR2, ST7L, ZBTB45, NCKAP1, SEC11A, NPTN, LEPROT, LGR6, NMRAL1, STAMBP, RETREG2, COMMD4, FGD5-AS1, AZU1, LAMP2, LAMP1, PDZD2, LMF2, C2orf69, VANGL1, PNKD,
CENPBD1P, NOX4, HMCES, CAPN11, SLC2A4RG, ZBED8, IDH1, DCAF12, SLC18A3, ABHD2, CRELD2, PGAP3, LOC100507560, CORO1B, CTBP2, RBFOX2, FLOT1, AAMDC, SPRED2, TRMT11, LOC100268168, USP40, CDH24, NRM, C11orf40,
POLR2C, PSRC1, TANC1, GPR68, BTN2A2, TMEM184B, ARLN, MAP4K3, DHCR24, PIGM, RNF217-AS1, MT1X, CACNB3, LOC100506272, MKKS, BCL2L2, TIGD2, LOC81691, SERPINH1, TRIM13, CUL7, MUC4, RUSC1, MAGI3, ZNF449,
ANKRD2, GLCE, PPFIBP1, CFAP96, ZNF483, MBTPS1, PCDH19, SEMA4C, KIFBP, TAAR1, TBC1D2B, FNIP2, SYNDIG1L, UGGT2, DCTN6, PACSIN2, TMCO1, AAK1, BTN3A1, CRY1, BAZ2B, UTS2, LOC440981, SORT1, SF3B5,
GPHA2, NGRN, HMGN3, RSPRY1, SARAF, MYH16, OR2B6, PODN, SPATA20, EIF4EBP1, TMED9, CASP6, WDFY3-AS2, HACD3, SLX4IP, CTDSPL, KANSL1L, SNX33, C12orf57, CLN5, NEXN-AS1, LOC100506325, LRRTM1, PDIA3, HIBCH,
PLEKHB2, B4GALT7, HSPA1B, SIL1, GUCY1B2, TCF25, ZNF442, UNC13B, RAPGEF2, SIX6, DYNLL2, LOC100129361, HSD3B7, SPG7, ZZZ3, SLC9D1, CNNM4, PTPRZ1, HSBP1, ELMOD2, GLB1L, LMNA, TSC22D1, SERINC1, FNDC7,
ZCCHC14, MRPL1, ATP6V1B1, SMAD1, KCNRG, ATXN1L, RIC8B, POMT2, GNPTG, MBOAT7, USP33, MARVELD1, MT2A, FAXDC2, GALK2, BCO1, SDSL, LRRC20, TTC23, LINC02875, STK36, TMEM14B, CASKIN2, PTGR2, TRAV12-2,
SRGAP1, SLC9A3-OT1, RAB23, GABRA1, BAHCC1, PLPPR3, CRTAP, MAN2C1, KANK2, VSIG10, ZNF697, HBB, ITGAV, NECTIN4, DRC12, ZNF133, SPOPL, NDUFB3, EID1, SAXO1, LOC100507033, INTS1, RRAGA, GRIK5, PCLAF,
NACAD, MTMR9LP, TMEM87A, MORF4L1, CAMK2N2, ERC1, CDK6, TRAF3IP2, FMR1, TOB2, SLC20A1, HLA-E, NR2F2, TRBV10-2, DERA, HLA-A, OR2F2, IL6ST, URB1-DT, ZDHHC7, MFF, PGRMC2, CDK10, GNG5, OLA1,
ZNF629, USB1, DECR2, CHMP1A, SLC39A7, HSDL2, GPAT4, TEKT3, DNAJB1, GNG13, STAT1, LIMA1, ERMAP, PYGB, GSTO1, EMID1, ZNF662, PKN2, PPIB, LOC643923, CA4, ARHGAP10, TWIST2, PCDHB12, APCS,
S100A11, SNX19, ACVR1, AKIP1, DCX, TSPO, TOM1L1, CST4, ARHGEF11, LEPR, C1QTNF1, TUBA1C, DENND2B, LOC100289361, UBE2Q2, FTCDNL1, FCN3, CDH16, ATN1, OLFM1, NR1H3, TM2D2, MRPL51, BTD, IBTK,
FGGY, SRGAP3, JOSD1, SUN2, LRMDA, AAMP, ADGRB1, CBY1, DELEC1, CAP2

Gene list: REC1
